H4K20me1 fibroblast of dermis hg19
Homo sapiens, Enrichr library ENCODE Histone Modifications 2015

Set type: genes marked by a histone modification in a cell type, from ChIP-seq
Resource: http://genome.ucsc.edu/ENCODE/downloads.html

Genes (2000):
SOCS3, TMEM116, EIF1AD, ASIC1, TCHP, USP8, SLC12A4, CKB, TLX3, SIRT7, MEF2B, SLC30A3, CXCL14, AJM1, BAG5, GABBR2, ZCCHC14, WDHD1, CAPN15, SNORD59A, UBALD1, SCRT1, VPS18, GYS1, FSTL4,
RPL23A, TRIM17, RPS26, ZBED6, VIPAS39, NKX6-1, HECTD3, PPP1R12C, ECI1, GADD45G, DNHD1, CBLL1, CLN6, CORO2A, TMC6, ARFIP1, C2CD4C, TMEM258, IRS2, MIR4784, CFAP20, GLYR1, SNORD117, IRX4, NGFR,
COL12A1, RNFT2, NEUROG2, ARL4D, NKTR, NSUN2, PHAF1, FBXO5, DAB2IP, LOC100128071, SLC26A10P, SIRT3, SPATA2, TICAM1, DIAPH1, PSMD12, NKRF, MIR3648-1, ITPRIP, NDUFA7, ISY1, SNORD36A, SEPTIN7, ASB3, LINC00092,
MIR425, SEC61A2, MIR4762, DFFB, ATP5F1E, GIGYF1, PDXK, SNORD83B, LOC100129917, MIR203A, BRPF1, PIM1, SNORD16, NKIRAS1, PSME3IP1, LOC646862, HMGN2, GRN, ARAF, HEATR3, MIR23A, CCT2, FHIP2B, CES2, RELA,
NFRKB, MIR92A1, RAB11FIP3, RAPGEF2, ADCYAP1, TMEM63B, PCYT2, NR1H2, BAP1, LOC100507392, LOC283738, LOC100128126, UTP3, COL20A1, MMP24, AGAP11, DPM1, INSYN1, SNORD58A, KLF4, SNORD104, FTL, KCNH2, EVI5, MIR4319,
GDAP1, PLP2, ORMDL1, GAD1, NDUFAB1, SLC60A1, SERPINE1, THUMPD1, POLR1D, DCAF13, PAQR4, CPSF4, MIR545, COQ4, PRKAR1B, DLG5, RHOT2, IFT38, UBTD2, MLH1, POMT2, MIR1282, CSNK1G2, CDC16, RPL38,
SNORA10, LOC100128531, MIR4700, INAFM1, CLPX, WTIP, MIR1229, HADHB, SNORD47, PSMD13, SNORD4A, SNX1, SRRT, NME4, SNORD34, PPP1R1A, DCAF12, BASP1, PLPPR2, GAL3ST2, HSD3B7, AGBL5, IRF4, ATP5MK, DBNL,
LRFN3, SF3A1, ARL6IP1, PRH1-PRR4, PMS2P3, ANKFY1, SMARCB1, ANKRD42, NLK, C1orf50, NTSR1, CNOT4, SNORD78, TUFM, MIR1279, RBBP8NL, ZFPM1, H2AZ2, UBR3, FASTKD3, MRFAP1, RAB13, MAFF, SNORA13, OLIG2,
PDX1, HIGD1A, KDM6B, TTC39A, GADD45A, COMMD5, PPP1R3C, SNORA44, MRPL17, MIR4800, SELENOT, SMARCD1, CRABP1, ADAM8, MPHOSPH8, CYB5R4, RMRP, CREB3, SNORD42B, ELAVL1, PCDH8, RSRC2, VPS29, OTOF, CLSTN1,
MIR4434, MIR3687, CPSF1, BARHL1, LGR6, TERF2, MIR4747, DDX51, DCUN1D2, A1BG-AS1, LOC100505854, LINC00852, PLCG1, WNT3A, CALB2, SNORA11, RAB2B, STK17B, LOC100652768, SNHG7, LOC93622, IGSF6, GCLM, ELFN2, TOR1AIP1,
DNAJC8, CASP2, AMZ1, CYP51A1, SNORD55, RPS5, SUMO1P3, ADCY5, VEZF1, CLDN9, COL4A2, NHERF2, KCNIP1, CNNM2, RPL22L1, AKR1B1, TYW5, SNORA37, AOC2, ILF2, ZNF141, TEAD3, TFG, C1QTNF5, SLC18A3,
LOC100129931, FAM222A, CPNE5, TREX1, ZNFX1, IMMT, MIR23AHG, POU4F1, NRAD1, TTC31, SLC25A17, ELP2, AKIRIN1, MDM2, COP1, TYW2, HDAC10, HOXA13, LINC02693, BATF, MIR4730, PLA2G3, SNORD83A, WDR6, DEPP1,
BPIFB6, DUSP15, SNORD18C, AIFM2, CFAP119, MIR296, HBQ1, MRPL14, LINC00112, CDH15, SNORA71A, FLCN, MLF2, PRRT2, PSMD3, HERC1, FSCN1, SNORD50A, A1BG, LRRC8A, SNORD111B, TP53RK, CABP1, C2orf76, ACAP3,
CRIP3, TBC1D20, PSMB4, DCAF7, LOC730101, ISYNA1, TMCO5A, RBM22, ZKSCAN1, SEMA6A, SNORA27, HNRNPF, RSL24D1, SNORD81, SESN1, INPP5J, PRG3, RIC8A, PPM1B, WDR53, TMEM150A, MIR770, AMDHD2, ARHGAP45, LRRC46,
PRO0611, TSSC4, TYRO3P, SMG1, RTBDN, TNRC6C, LHX2, SNORA50C, SCARNA2, LOC646471, EYA3, PDZD8, NOP58, SLC25A5-AS1, PHLPP2, DHX9, MED31, SOX10, SNRNP27, ZFTRAF1, CASK, RHBDL3, TLN1, MAP2K7, NUDC,
MIR3913-2, ELOVL1, RPS6KA4, ETNK2, CASKIN1, NDE1, TAOK2, SNORA4, PINX1, SRP9, EHD2, SLC6A3, GMNN, POLH, SNORA57, CLUH, MED22, FZD7, KIAA0232, SNORD88B, FST, BAIAP2, MARF1, ZNF543, GPS1,
RNF4, SNRNP70, DDX39B, LOC148189, CCDC177, CAPN7, SEMA5B, ZDHHC22, ATP5MJ, APH1A, STIP1, DDX5, MED8, SNORA9, ZNF592, MIR4667, RPS10-NUDT3, LOC653486, MIR7-3, NXPH3, ITPRIPL2, LYN, RPS21, CEP104, B4GALNT4,
SELENOW, SNAPC5, PPP2R1A, GPATCH11, IFT140, MGC15885, NEUROD1, XKR8, PCYOX1, RASAL2, TENT5A, OXA1L, LOC285954, CLEC16A, PCIF1, MIR203B, RANBP3L, ADCY9, SIK2, DNAJC11, ATP8B2, RPS25, TBC1D3, EDC4, MRPL43,
SLC7A5P2, MED6, ROCK1P1, TSC22D2, SARAF, ERP29, BIN3-IT1, ZNF767P, SNORD46, SNORD67, MED19, HSP90AB4P, WDR33, RSPRY1, TOP2B, ECEL1P2, MGAT4A, SNORD32A, TRIR, RBBP7, MED4, EFTUD2, DRAP1, IDH3G, ZNF511,
CYC1, AKT2, SNORA48, ID3, TADA2B, SLC27A3, SNORD10, LOC100505746, IRGQ, ZNF718, WDR82, AVPI1, NFAT5, ABL1, SLC9A3-OT1, SNHG12, STARD7, COX7A2L, SNORA71B, PAQR6, EBLN2, EMSY, RABEP1, MIR3671, CETP,
TBR1, PSMC4, SMU1, MIR1307, LOC400891, ATP5F1D, SNORD52, H2BC26, MLLT11, MYH11, ABTB1, ADCY7, R3HCC1, SNORA40, EBF4, MXRA5, BSDC1, PDE12, DLX3, EIF3L, LOC100131096, ZC3H18, ATOX1, TRAPPC4, LAP3,
HSPA6, TOX4, RPL10, REEP4, LINC00311, LOC493754, YES1, MRPS35, TWIST1, FBXL3, TRMU, CRK, TM9SF2, EIF3D, EPM2AIP1, EDEM3, MIR4727, INPP5E, ASL, MIR4467, ZNF354C, EXOC3-AS1, CIRBP, WDR3, MOCS3,
IGF2BP1, NOTCH1, ASIC4, ALS2CL, BIN3, YIPF2, ZNF580, MIR3920, TSPAN14, ABCA11P, ATG4D, SESN2, PPP1R14B, ZBTB6, YLPM1, MSH3, AP3B2, CLDND1, COL4A1, NCAPG, KAT6A, ISLR2, CHST1, DGCR5, SNX19,
MLLT10P1, NEK10, MIR20A, UBA2, DDAH2, SNORD105, YOD1, MIR3615, PPP2R1B, TAL1, ADD3, UBA1, NCKAP5L, KLC1, CRISPLD2, PPID, DNAJB2, MINPP1, NR2E3, C15orf40, MIR3170, SNORD22, ZXDC, TBCC, ARFIP2,
MIR191, MX2, LRPPRC, PPP1R3D, SRD5A1, SNORD26, COLQ, API5, PLEC, COA4, TMED9, CBFB, COX19, ALDOC, ZBTB43, TIPARP, SNORD72, GABPB1-IT1, CEBPZ, MTRR, DDX49, RANBP6, TRIP6, GAL, MIR10A,
CTSL, ADHFE1, R3HDM1, HECW1, UQCR10, ZNF394, CATSPER2P1, ROBO3, MIR504, SCARNA4, MIR374A, C15orf61, NUDT21, GOLGA7, CFL1P1, AP1M1, C8orf44-SGK3, NOA1, C1orf52, ATP5F1B, LRRC71, THOC6, SERINC3, ETV3, ZNF48,
SPEN-AS1, PRMT8, TOM1L2, GPN2, VSX2, DDX46, TWNK, TUBA8, LOC100507331, FAAP100, ZFYVE1, DLX4, SNORD58B, PAPLN, ZHX1-C8orf76, RUSC1, KCNN3, INIP, SMPD3, MAFG, H2BC5, PSMC1, DROSHA, LOC100287559, PLXNB3,
FAM131A, TAMALIN, TACR1, DUS1L, FOXF2, RP1L1, CEP76, ZNF252P-AS1, EML1, RCAN1, GHRLOS, PEX16, DUSP6, HYPK, KPNA2, EXOSC6, P2RX6P, VTI1B, LIN28A, JUNB, LOC100505622, PAN3, INO80D, CEBPB, ITGA6,
GOT2, HMGN1, HIRA, RABAC1, H2AC6, ABCA15P, ANGPTL4, RPS8, MIR1224, TMSB4X, U2AF1, MARCKS, FAM193A, BAG1, FAM120AOS, CCNJL, BTN2A1, MIR4745, MZT2A, SPATA2L, SLC30A1, CHRDL2, SYP, HRH3, FBRS,
RUFY2, XPO5, DCAF6, ADSL, COX7B, ZNF841, ZNF160, TBC1D3F, MIR337, CDK12, HEATR5B, LRIG2, DPP9, PRKG1, ZNF576, SUPV3L1, PFKFB3, TP53INP2, TECPR2, AFG2B, SULF2, UBXN4, MAPK8IP1, DDA1, PRSS56,
KLHL11, GSE1, YTHDF3, RAD9A, SNORD76, WDR97, GALNT18, SYVN1, MYL3, PNRC2, CASTOR1, SOX17, UVRAG, TRMT61A, SLC9D1, SEC62, PNPLA7, CWC25, LOC284801, SMARCA4, FNBP4, TIMM50, SNRPF, PSMD9, INPP5K,
PRPH, TIMM17A, LRRC58, TBP, PSMC6, SNORD87, IRF9, LOC100506963, CA5B, POU3F2, XKR7, CDAN1, SYNDIG1L, ELAVL3, PPIL4, IQCN, MFF, RAPGEFL1, FBXO45, MOAP1, JPH3, INKA1, SCD5, MIR4426, TAOK3,
LOC100652846, ZNF213, UTP6, ITGA7, TMEM184C, APPL1, PFKL, TAF1, PDXP, MIR4678, TNK2, C2CD2L, TNS1, MYCBP2, DENND10, FBXW5, PLEKHD1, TRRAP, CHGA, CDH23, ARHGAP27P1, LIG1, SREBF1, MRTO4, IP6K3,
P3H1, NRARP, UBR2, KCNJ4, HR, SNORA61, ATXN3, PAN3-AS1, MIR4449, CPT1B, ABITRAM, SYT6, FEZ2, PDIA3, ABCA7, ANKRD12, SNORD30, CYP3A5, SRP19, SPATS1, H2BC4, GOLGA7B, CRMP1, SEL1L, SNORD79,
CCDC71, MIR22, LMTK1, ALOXE3, MIR636, RAD9B, BDNF-AS, SAMM50, NDUFB9, LAPTM4B, SNORD113-1, PDLIM4, CATSPERD, SECISBP2, TNFRSF13C, SRFBP1, LOC283731, DMXL2, NUCB1, MIR26B, CDK14, ATG4B, TIGD4, CNOT11, RPL27,
ASB6, TMEM132E, MRPL40, SSB, RFLNA, LOC100506548, SNHG5, BSX, ATP5MG, MNX1-AS1, DEAF1, SNORD38B, MIR139, SHANK3, YY1, CSTB, SNORD82, SERTAD3, FZD2, LTO1, NPAS1, MAN2C1, POLR1A, GID4, CSKMT,
MRTFA, SYT5, CCDC117, C1QA, HINFP, ERH, ASPHD1, PVALB, SF3B5, SNORA14B, ZNF595, MIR550B1, GATAD2B, TBC1D4, DYNC1LI2, SNORD77, LOC440461, SIM2, RPS28, SLC6A5, SNORD59B, CAMK2N2, PCNX3, NRF1, ZNF8,
ACTA1, MIR4769, MIR1248, TRAF7, CCN2, SNORD28, ORC5, MIR326, MRS2, INA, DBX1, NDUFAF3, ABHD17A, IER5L, ACAD11, LHX3, NOTUM, LOC100507055, RPL7A, PITPNM3, SNHG8, CAMKV, ARF3, RBM15B, SCARNA20,
CRKL, TEKTIP1, NKX2-3, RCE1, PHRF1, RPS16, TMEM80, TNNT3, TTC33, ID2, KCTD5, ATXN10, CTR9, MIR3193, SCARNA15, CRLF1, RAB5B, CCNC, HSH2D, PTEN, PIGY, RPS10, RPL10A, SNORD31, LOC100129034,
JSRP1, SNORD60, PIN1, GDAP2, ASMT, PACS2, CNOT9, TOMM34, RAB12, MT2A, TMSB10, WTAP, SNORD73A, RBBP6, REV3L, TTBK2, NRAP, MIR1469, LOC100128361, CANT1, NRBP1, EIF3G, COL15A1, SNORD24, TAF3,
CLK4, PAAF1, MIGA2, LOC727710, MIR623, AQP1, MFSD12, UBOX5, AP5B1, DUSP28, DAPK3, GAPVD1, TICAM2, STK11, PMAIP1, SH3GLB2, CHERP, ACOT7, CLDN3, PSMD2, RPL18A, LTBP3, PALM2AKAP2, NBPF15, SNORD114-15,
PCDH1, HTRA2, KLLN, CAMK2B, GPR21, DRC3, THRAP3, PRTN3, SNORD29, BORCS6, ZNF212, RPL8, DHX29, SLC6A7, MRPL32, UROS, PNOC, RASSF1, DOT1L, SF3B4, MTREX, PRDM13, DUT, MKX, DCP1A,
CSPG5, SOCS4, S100A4, NUFIP1, MXD4, SNORD44, KCNC4, ATF5, IRS1, ATPSCKMT, FGF9, COL16A1, SLC25A5, SHOX2, PPTC7, TIMM10B, PCGF2, ZNF776, GJB2, GRSF1, F2RL1, VCL, KDM4A, LOC100130522, PTCD3,
KNTC1, RPL32P3, GCAT, TWF2, REPIN1, EPS15L1, SNORA33, VAX2, SOX8, TAF7, TMC8, NT5C1A, CCT4, LOC100130581, COA8, LOC100271836, UBA52, SERBP1, ODR4, DNER, NXF1, POLR3E, SNORA28, TOMM40, IRF1,
MLLT6, NDUFAF7, LFNG, TMEM260, NECTIN1, MIR3187, MIR1225, GZF1, PCDHGA11, TXNDC5, TFAP2A, MAP2K2, SNORD36B, PER1, MNX1, PLXNA4, OSBP2, TIMM13, PEDS1, RGS19, HOTAIR, HSPA5, METTL26, CFAP184, VAMP3,
ABLIM2, SLC35G2, SNORA70, TMEM9B, XXYLT1, CACNB4, OTP, ELMO3, FAM163B, PMS1, MIR7-3HG, ZACN, TNFAIP2, HES7, CEACAM8, MAF1, GTPBP4, MIR3120, NOLC1, KYAT1, SNORD54, FXYD5, SNORD92, MICOS10, RUVBL2,
DDN, FAM78A, NOTCH3, CCT5, RIMS2, GJC2, TOMM70, BMP8A, USF1, PRPF38B, AKTIP, MRPS7, ATP5IF1, ABCB6, CDC73, SEM1, TIMM29, TUBGCP2, NECAP1, INTS1, ZFYVE27, MIR4311, RIMS4, SNORD19B, LTK,
PMPCB, PNN, AURKAIP1, ENSA, POU5F1P4, FBXO41, AIF1L, ARHGAP5, SIX6, SNORD75, HBM, RPS13, PTGER1, MTCL2, PODXL2, ZBTB18, HOTTIP, NALF1, KCNK17, PAX6, HPCAL4, MIR484, ACTR10, ZNF17, ZNF34,
XAB2, MAVS, CPNE4, GSTZ1, PPP1R12B, TMEM95, EMC3, SYNGR2, B9D1, POU4F3, LOC100288846, MAGOH, KHDRBS3, DGKZ, GCC1, DUSP8, PDXDC1, MIR637, BCL7B, MIR24-2, FXR2, MIR301A, MIR1322, NEFL, OSR2,
NOL10, NAV2, CSNK1G2-AS1, NRN1L, GSX2, HDAC2, FOSL1, SLC7A14, ABRAXAS2, DCLRE1C, TTLL9, NDEL1, TMEM50A, PHF7, SDHAF1, SSTR2, HLA-DPB2, TBC1D9B, S100PBP, NUP98, RPL14, MORC4, GFUS, HIKESHI, CLCN6,
GPALPP1, SNORA81, TMEM234, MIR190A, RET, IFNAR1, ITPRID2, H2AX, SLC2A4, LINC00235, RAF1, SF3A2, MAP3K14, LOC100129250, PIP4P1, RPL39, LOC643988, MYO9B, LNX2, SSR4, LHFPL5, SMARCC1, UBL5, SCGB1C1, SLC27A5,
NUTF2, SLC12A2, DPYSL5, P2RY11, RGP1, TAB2, SIX1, PLPP5, ZNHIT6, CSPP1, PCBP1, EXOC3, RPL7, MIR1249, MUS81, LOC155060, UBE2J2, NDUFB10, MAIP1, HOXB5, CGN, NAGLU, NAA60, CSGALNACT2, ID1,
SNORA6, FEN1, MAP1S, IGLL5, POU2F2, SNORA3A, GALNT12, BLOC1S4, CHMP1B, FOS, SNORA16A, AFTPH, MIR21, ST6GALNAC4, PREB, HMGCR, ZNF251, TMX2, SLC27A1, CLMN, IDI1, NCBP2, PLK2, PRPF3, MIR3064,
SPOCK2, LOC100128164, TARDBP, PRLHR, C9orf163, DHRS4, CIAO2B, MIR3676, SEC23A, CEP57L1, MTERF2, SNORA26, RPS2, INSM2, LRRC37B, CENPT, MECOM, LOC415056, BUD31, NEFH, LINC00273, GNL3, LHX5, TRIM25, DISP3,
SUCLG1, HARS2, ARF5, PLIN3, CPNE3, TLX2, RPL30, PI4KA, PITPNC1, EEF2K, ZMIZ2, CMTM2, TCERG1, HS3ST2, ZNF12, POLR2L, H2BC20P, STAT3, MED13, FUS, SLC6A8, SEC14L5, APRT, SNORA63, DNAAF19,
KAT7, ACAP2, P4HB, GOSR2, UBXN1, ERLEC1, RTRAF, SUMF2, SRSF4, VTCN1, AHSA1, LTBR, PRPF18, CLK2, SNORA24, TMED7-TICAM2, LINC03042, MIR4649, FBXL12, MIR101-1, ACAT1, PGAM1, MRPL57, BANF1, LYSET,
SZT2, HTR6, TUBB2A, LUZP6, COX5A, NSMCE3, TRIM4, SPDYA, SNORA72, LRP5L, CSAD, SNORA3B, RPL17, LTC4S, SOD1, UBN1, CST3, MCIDAS, P3H4, CIDEA, CSTF2T, LOC100130386, MIR942, LONP1, NAP1L4,
DNPEP, CEACAM1, CALR, TRIM11, PHTF2, DRD4, LINC00472, TMEM165, TMEM41B, PTGES3, FGF4, MIR4635, MIR601, KCTD2, FAM13B, LINC00479, EHBP1L1, ME2, MFRP, DANCR, MGAT2, H2AC19, MAP1LC3B, CCNG1, MGC12916,
DDX1, PRDM12, ZRANB3, THAP4, RPL36AL, TATDN1, TMEM60, TSPAN4, ANAPC2, LRCH4, H2AC25, NOC4L, ULBP1, MAP3K7, CINP, IMP3, PTPN11, MIR375, TMX1, FOXK2, IHH, RERG, KHNYN, YPEL5, CELF6,
SNX16, VAV2, SSH1, FLYWCH1, PSMB1, ANKS6, CALM1, LOC338651, VCPIP1, RAB11B, HSPA4, CDK19, CEMP1, H2BC21, RANBP17, LOC100289511, PPP6R1, PIGF, STAU1, SNORA7B, CALCOCO1, SNORD38A, EIF3K, MED30, HNRNPA3,
CDKN2AIP, TEX261, OPRL1, TMED7, TOR2A, TIGD1, LOC100507156, ZBTB26, MIR4442, SNORD33, SNORD114-17, ZNF622, EGR4, DDX47, LOC100506686, KISS1, RBP5, TINAGL1, PITRM1, ZC3H14, SACK1F, ATP13A1, LRRC4, ZNF703, TUBB2B,
CIRBP-AS1, SNORA66, SLC39A6, VGF, PROM1, BZW2, SERINC4, SKOR1, HARS1, AUP1, PDAP1, ZFAS1, UBE2D2, DYNC1H1, DPF2, RSL1D1, COPE, UFSP1, NAA25, TBCA, MIR4658, NEDD4L, SNORD50B, PCMT1, LOC100507567,
SNORA69, UNC119, PHLDA2, HOXA6, TCFL5, TSSK3, SEC23IP, TSR1, PGD, PODXL, PGLYRP1, PAIP2, METTL22, IDS, VAMP1, SNORD27, COPRS, LIPG, NUCLEOLIN, ADAMTSL2, ZBTB45, RAD23A, H4C11, VAMP2, EIF3M,
NFKBIA, SMIM12, USP36, MIR214, MSI1, MIR624, PITHD1, POLR2M, SNORA51, XPA, CCT8, PARD3B, FBXO31, ZNF473, SGSM2, KCNH4, GIPC1, RWDD1, DPYSL4, NXT1, CFAP57, SNRPB2, RRAGA, EIF3I, OPRD1,
CEP95, COL27A1, RNASEH2C, POLR3H, DDIT4, CLASRP, FHOD1, SNORD21, LOC100192426, DKC1, SCT, AIFM3, KCNS3, ZFAND1, RRM2, AHNAK2, DCAF16, LRRK1, TBC1D8, RAB21, ARHGEF16, BICDL1, VEGFB, ATP5PD, NCLN,
NR2E1, MIER2, C8G, FAM174C, LOC400238, CCNH, PBRM1, COL6A4P1, RBCK1, CDH5, SNRPE, CORO1C, SEC22C, ALDH1A2, LOC100289230, MIR4521, GPR153, RUBCN, PLCD1, IMPDH2, CCDC107, MIR1181, DNAAF2, FNTA, SPOP,
DOK7, FOSB, MRPS25, RICTOR, CLMB, SYDE2, NR1D1, LOC150776, NAA30, ANKMY2, SNORD4B, MIR665, FLT1, DAP3, MED10, MIR550A1, ISG20L2, SLC39A9, CNDP2, LOC100129361, MIR193B, TPR, SOX15, AFF4, RGMA,
EPC2, CUL1, SNORA68, SRRM1, AMH, LRRTM2, C1QBP, KDM2A, LOC100507584, RDH5, SNORD35B, RETREG2, WDR37, ATAD1, ITIH4, CNNM3, MIR671, LDLRAD4, SORCS2, SKA3, ANK1, SART3, ZNF597, NMNAT2, UQCRFS1,
CHAT, CORO6, MYNN, DENND11, INSR, SEC24A, SIVA1, PPP1CA, CCDC6, LIN7C, CNTFR, C11orf68, LOC100302401, EIF4E2, EXOC8, DUSP10, VRK3, SUMO1, LOC152217, NUAK2, RASSF5, TMEM179B, SELENOH, MXD3, SMIM5,
NCBP1, ZDHHC8BP, ECEL1, LSG1, ZNF148, RXFP3, LOC100652739, CCDC157, DENND10P1, NKX6-3, MTHFR, MIR4799, C1QTNF4, SNORD15B, LOC100128176, MAGT1, UTP18, MIR611, YY1AP1, KLHDC8A, PRKRA, RPL17-C18orf32, FBXL14, CD164, DLX1,
HPD, LOC100507564, SNORD42A, RNF31, RPL15, FBXO42, MTPN, RPL35A, MIR9-1HG, GBX2, SHBG, PCDHGC4, GNL2, RPF2, C8orf33, SNHG9, NHERF1, FGFRL1, PYGO2, PRMT1, DIO3, SNORD66, FBXO24, TCF25, GLIS2,
TMEFF2, RTL9, SKP1, RPS3A, CYB5R3, SIK3, CMTM1, TMX2-CTNND1, NUP153, RFNG, DNAJB1, WNT1, CYTH2, IRF7, LONP2, DNLZ, ELF3, LOXL2, LNP1, TRUB2, MIR3131, NTN3, TRIM67, CKAP4, AP5Z1,
OGFOD1, IRX5, SLC35D3, PSMA2, AP3D1, RTL8A, SDC3, SNRK, LOC100506195, EPN3, MIR4530, BCCIP, LOC100129387, MIR27A, FXYD6-FXYD2, NOM1, NSMF, LOC100507341, P3H3, GPRIN1, SEZ6L2, USP49, LMO1, H1-4, TSC22D3,
ISY1-RAB43, MRPL41, GGTA1P, TSTD2, WDR26, ZNF282, HAUS8, LOC63930, HOXA4, CIC, MICOS10-NBL1, LOC100286844, PGAP2, OTUD4, MIR548AN, RPL5, LRRC47, ZBED11, ADAM19, SLC22A13, SOX14, INSYN2A, CRIPT, HADHA, AKAP13,
MYG1, SNORA11B, LAPTM5, SMCR5, ING5, FGFR1, NPLOC4, SNORA64, DHRS1, SNORA62, MAPRE1, LOC100507003, STX5, MMP15, PTCD1, SSNA1, MRPL10, WBP2, DUSP12, ZNF574, DENND4A, PPP6C, SEC16A, RIN1, FBXL20,
SIGMAR1, ATP6V1G1, ZNF252P, RHOC, ANXA5, CARMIL2, SHARPIN, RABEP2, C17orf100, SNORD18B, CCND2, GBA2, CNPPD1, LPIN1, NOP9, SRGAP3, DBI, APAF1, PRDM4, GPR12, COXFA4, PIAS4, TSACC, UNC119B, SNORA29,
RTN4RL2, BRF1, RPS27, PEDS1-UBE2V1, PSMG1, RTF1, FLJ42393, SPEN, MIR4779, PRDX6, RASL12, MIR641, PRRT4, LOC100306951, SNORD100, CHRNA3, MIR1538, UBE2H, ZMAT5, LOC100130880, VGLL2, CHMP5, DUS3L, SNIP1, COPS3,
CNIH1, MIR5047, STX4, SPRING1, VPS33B, INHBB, SYTL2, ESAM, TRAFD1, SNORD114-16, MIR4754, TIPARP-AS1, THAP7-AS1, IL4R, HS3ST6, RBM25, LDHA, SUZ12, SLC24A4, ZCCHC3, SLC22A31, ZC3H10, SAT2, PNPLA3, RBL2,
DNAJC5, DHFR, HOXA9, SNORD65, CMTM6, C8orf44, MIR3913-1, SNORD110, NFKB2, TTLL10, C5orf22, NELFB, SELENOS, ABHD2, SNORD18A, DRG1, RAB3A, NDUFA10, SNAP29, FASTKD5, CNOT12, MIR148B, CARMN, ALPL, SNORD80,
RPS20, AMBRA1, MFSD11, CALCA, LIME1, RTL8C, CCDC89, MIR19B1, SNORD102, CDC37, SNORD119, NOL7, SLC35A2, ELP1, MYL12B, MIR4657, ATPAF2, TMEM185B, ANKRD19P, S100A6, POLG, NDUFS5, PBDC1, CDC42SE1, MIR663A
